GO term: alpha-(1->6)-fucosyltransferase activity
Species: Xenopus tropicalis
Database: Gene Ontology annotations
Description: Catalysis of the transfer of an L-fucosyl group from GDP-beta-L-fucose to an acceptor molecule to form an alpha-(1->6) linkage.
Identifier: GO:0046921
Synonyms: alpha(1,6)-fucosyltransferase activity; alpha-(1,6)-fucosyltransferase activity; alpha-1,6-fucosyltransferase activity
Parent terms: is a fucosyltransferase activity
Child terms with annotated genes: glycoprotein 6-alpha-L-fucosyltransferase activity (1)
Aspect: molecular function
Evidence codes: IBA biological aspect of ancestor

Genes annotated directly (1):
- fut8 (fucosyltransferase 8 (alpha (1,6) fucosyltransferase)): enables, IBA
